# ARNT

Organism: Homo sapiens
Source: miEAA, miRTarBase mature

microRNAs (21):
hsa-miR-107, hsa-miR-1304-3p, hsa-miR-218-5p, hsa-miR-221-3p, hsa-miR-324-5p, hsa-miR-329-3p, hsa-miR-362-3p, hsa-miR-3680-5p, hsa-miR-3941, hsa-miR-4639-3p, hsa-miR-4717-3p, hsa-miR-4789-3p, hsa-miR-4798-3p, hsa-miR-550b-3p, hsa-miR-603, hsa-miR-6817-3p, hsa-miR-6873-3p, hsa-miR-7110-3p, hsa-miR-8485, hsa-miR-877-3p, hsa-miR-933
